# spermidine binding

Organism: Escherichia coli K-12
Source: Gene Ontology annotations
Aspect: molecular function
Evidence codes: IBA biological aspect of ancestor; IDA direct assay; IPI physical interaction

Binding to spermidine, N-(3-aminopropyl)-1,4-diaminobutane.

Genes annotated directly (3):
- potF (putrescine ABC transporter periplasmic binding protein): enables, IBA
- ydcS (putative ABC transporter periplasmic binding protein/polyhydroxybutyrate synthase): enables, IBA
- potD (spermidine preferential ABC transporter periplasmic binding protein): enables, IDA PMID:1939142; IDA PMID:8366082; IPI with spermidine(3+) PMID:8621624; IBA

Identifier: GO:0019809
Parent terms: is a polyamine binding; is a cation binding
